Nephrolithiasis
Homo sapiens, Enrichr library GeDiPNet 2023

Set type: genes associated with a disease
Resource: http://gedipnet.bicnirrh.res.in/

Genes (83):
SMAD4, GTF2I, GNAS, ARMC5, ACVRL1, SLC3A1, IGF2, STXBP1, H19, BRCA2, GDF2, KCNQ1OT1, BTNL2, CYP27A1, CAMKMT, RFC2, SETBP1, AGPAT2, H19-ICR, CYFIP2, HSPG2, CDKN1C, KRT17, HPRT1, CTH,
CLCN5, NHERF1, ATP6V1B1, GRHPR, NOD2, ENG, MGME1, PPM1B, HNF1B, PLG, CLDN16, SLC7A9, APRT, HGD, VAX2, VDR, SLC1A1, GABBR2, CASR, BAZ1B, FOXG1, OCRL, CLDN19, CACNA1D, PREPL,
ANTXR1, ABCC6, TBL2, SLC12A1, KCNQ1, ATP7B, MECP2, RGS14, SLC37A4, DGKH, CYP24A1, NTNG1, CTNS, AGXT, BSCL2, GTF2IRD1, ADAMTSL1, PLCD1, AR, HLA-DRB1, SI, AIP, FBN1, SLC34A1, CLIP2,
CDC73, CDH23, SERPINH1, ELN, CDKL5, G6PC1, LIMK1, USP8
